Gene set: Arachnoid_mater
Species: Homo sapiens
Database: Enrichr library Jensen TISSUES
Set type: genes or proteins expressed in a tissue or cell type
Resource: http://tissues.jensenlab.org/

Genes (10):
ATP10D EPB42 FOXC2 NHSL1 PHETA2 RXYLT1 SACM1L TMTC3 TPRXL TRIML1
